Phenotype: male copulatory structure development variant
Species: Caenorhabditis elegans
Database: WormBase phenotype annotations
Description: Any variation in the progression of the specialized structures of the male tail which allow the animal to sense the presence of the hermaphrodite, search her body for the vulval opening, grasp onto the vulva, and to transfer sperm over time from its formation to its mature structure compared to control (Wormatlas).
Identifier: WBPhenotype:0000430
Parent terms: is a copulatory structure development variant
Child terms with annotated genes: male copulatory structure absent (6); male spicule development variant (7)

Genes whose perturbation gives this phenotype (3):
- cod-2: (allele) WB:WBVar00248897
- adt-1 (A disintegrin and metalloproteinase with thrombospondin motifs adt-1;Peptidase M12B domain-containing protein): (allele) WBPaper00005189
- egl-38 (Paired box protein 5 homolog): (allele) WBPaper00002924

Further genes annotated to more specific terms (12):
F59G1.10, F59G1.12, F59G1.13, F59G1.4, let-60, lin-1, lin-15A, lin-15B, lin-3, lin-4, mab-9, phm-2
